InterPro Predicted Protein Domain Annotations
Organism: Homo sapiens
Source: Harmonizome
Protein domains predicted for gene products based on sequence similarity to known domain signatures

Fatty acid transport protein 3: SLC27A3
SecY subunit domain: SEC61A1, SEC61A2
Membrane protein,Tapt1/CMV receptor: TAPT1
Cyclin-dependent kinase 5 activator: CDK5R1, CDK5R2
Lysosomal-associated transmembrane protein 5: LAPTM5
CCR4-Not complex, Not1 subunit, domain of unknown function DUF3819: CNOT1
1-phosphatidylinositol 4,5-bisphosphate phosphodiesterase eta-2: PLCH2
Ribosomal protein S18, conserved site: MRPS18C
Glycosyl transferase, family 28, C-terminal: ALG13
Glycosyltransferase family 1, N-terminal: QTMAN
Raptor N-terminal CASPase-like domain: RPTOR
Transcription factor Elf, N-terminal: ELF1, ELF2, ELF4
Uncharacterised protein family UPF0172: EMC8, EMC9
RISC-loading complex subunit TRBP2: TARBP2
Multi drug resistance-associated protein: ABCC1, ABCC2, ABCC3, ABCC6
Uncharacterised conserved protein UCP013899, metal binding: ARMC1
E3 ubiquitin ligase EDD, ubiquitin-associated domain: UBR5
PKD/REJ-like protein: KIAA0319, KIAA0319L, PKD1, PKD1L1, PKD1L2, PKDREJ
Cap-specific mRNA (nucleoside-2-O-)-methyltransferase 1: CMTR1
Glycoside hydrolase, family 65, central catalytic: PGGHG
Alcohol dehydrogenase family, zinc-type, class-II subfamily: ADH4
Nab, N-terminal: NAB1, NAB2
Purine phosphorylase, family 2, conserved site: MTAP, PNP
Serine/threonine-protein kinase TOUSLED-like 2: TLK2
P-type ATPase, subfamily IIA, SERCA-type: ATP2A1, ATP2A2, ATP2A3
Gamma-aminobutyric-acid A receptor, Rho2: GABRR2
Protein-tyrosine phosphatase, non-receptor type-1/2: PTPN1, PTPN2
SWI/SNF chromatin-remodeling complex, component hSNF5/Ini1: SMARCB1
Ribosomal protein L7A/L8: RPL7A
Cytochrome P450, mitochondrial: CYP11B1, CYP11B2
